ZNF575 (zinc finger protein 575)
Homo sapiens, ChEA3 tissue library, retina

Content: genes co-expressed with the factor in samples of this tissue

Co-expressed genes (300):
GGN, ETHE1, MED15, CNN2, EHD2, TRIOBP, SH3GL1, TMEM256-PLSCR3, CAPNS1, TAX1BP3, MAP7D1, TOR4A, ARHGDIA, NACC1, FHL3, ZNF579, RAVER1, RRBP1, EMP3, MGAT4B, ZNF580, DDA1, VCL, ZYX, CYP2F2P,
ZNF628, G6PD, NHSL3, SLC16A13, SLC29A1, MARVELD1, CSF1, PML, CASTOR1, RARG, HSD17B1P1, LMF2, B3GNT9, HEXIM1, SORBS3, CBLN3, POLR2E, RRAS, PLBD2, HPCAL1, ITGB5, TLN1, RAB34, RNPEP, ACOT2,
ZDHHC7, MAMSTR, TRAM2, CAVIN1, GAS2L1, SH3BGRL3, GJD3, IKBKE, ZNF865, AP2S1, IQSEC2, C11orf68, TGFB1I1, ASB16, MYOF, PPARD, AKT1S1, SZRD1, BAX, TBC1D2, MBOAT7, GLIS1, MYO18A, LGALS1, FZD2,
TNS3, KIF1C, SEPTIN9, ILK, SCAF1, PPP1R9B, ERCC2, RP11-686D22.3, PRR12, BCL9L, ABCC1, IKBKG, GNAI2, ICAM3, LIMK1, GALNT2, FAM114A1, ACTN1, TNFRSF1A, FLNA, CAPN2, LRP10, MTX1LP, PDLIM7, BCKDK,
ABC13-48559800H2.1, SF3B4, LMNA, LAMC1, TM4SF1, ITGA3, ELOVL1, FAH, ITGB1, SYNJ2, MSRB3, CHST3, TMEM171, AC145212.2, TPCN1, S100A16, MVP, CCDC9B, CELSR1, TPM2, SETD1A, SIX5, RAB1B, CAPN1, MYH9,
COPZ2, MRC2, LIPA, LOXL2, PADI3, PCYT1A, PCDHGC3, SNAPC2, STEAP3, RHBDF1, ACTN4, CTB-50L17.10, TUBGCP2, NAGS, KLHL5, SYDE1, CPTP, ARPC4, RSU1, TKT, MAP3K6, TICAM1, SPATA12, AXL, RAB5C,
ZDHHC8, SKI, ANO10, KCNJ5-AS1, CREB3L2, IL23A, DYSF, CDC42EP1, ADAT3, DOK1, ENTREP3, SPATC1L, ETV2, CBX6, RP11-989E6.13, VEPH1, ELK3, COTL1, S100A3, TGFBR3L, PLIN3, FOXD1, TMEM250, BAG3, NDST1,
SYNC, XYLT2, CMTM3, P2RX6, AC108463.2, DNASE1L1, CANT1, CAV1, ANXA2, CCDC102A, RELA, RP11-686D22.7, MMP14, HPS1, TUBG1, RWDD2B, EXT1, IRF2BPL, S100A10, C1QTNF12, SIPA1, WDR1, AHRR, SRM, SLC10A3,
DRAP1, RFX1, ZNF668, ISY1-RAB43, BRI3, FURIN, ECHS1, SF3A2, FAM20C, EHD1, ZNF524, POFUT2, DEGS1, ZNF837, MAN2B2, PDGFC, FKBP9, TM9SF1, HDAC7, ALG1L6P, STC2, PTPA, PXN, SSH1, SH3BP4,
CARD19, LTBP4, LPCAT2, CCDC85B, TFE3, UNC93B1, NACC2, TP53, TRAPPC1, ACTB, SIX1, ZBTB42, DAB2, TPM1, DCBLD1, SURF4, AP2A1, RNPEPL1, ANXA11, CHERP, ZBTB45, NGF, ORAI3, NEK6, S100A6,
MCIDAS, MVB12A, HEBP1, FOXS1, MGRN1, RHOA, MSN, SFRP1, NHERF2, CTXN1, TIMM13, CCN1, MBD3, RAB11FIP5, RNF26, MMP2, LAMP1, PFN1, SLC38A12, S100A13, TTYH3, CAPZB, SEMA3C, TRIM8, PRR16,
RAB43, CCDC124, ACO1, GNA12, ANGPTL6, POLR3H, PNPLA6, TPM4, MXRA8, CSNK1D, HTATSF1P2, NR2F2, GAS6, RP11-295K3.1, TWF2, RAB13, RPL28, CYB5R3, SUSD5, PRR13, CMTM7, NIBAN2, QSOX1, TAF6, HCFC1R1
